spermatid differentiation
Gallus gallus, Gene Ontology annotations

The process whose specific outcome is the progression of a spermatid over time, from initial commitment of the cell to a specific fate, to the fully functional differentiated cell.

Identifier: GO:0048515
Synonyms: spermatid cell differentiation
Parent terms: is a developmental process involved in reproduction; is a cellular process involved in reproduction in multicellular organism; is a cell differentiation; part of spermatogenesis
Child terms with annotated genes: spermatid development (73)
Aspect: biological process
Evidence codes: IEA electronic annotation

Genes annotated directly: involved in, IEA (4):
- RBM46 (RNA binding motif protein 46)
- VPS54 (VPS54 subunit of GARP complex)
- RHBDD1 (rhomboid domain containing 1)
- NME5 (NME/NM23 family member 5)

Further genes annotated to more specific terms (72):
- A0A3Q2UBU5
- A0A8V0X2W5
- A0A8V0XLS7
- A0A8V1ADX9
- ABHD2 (abhydrolase domain containing 2)
- ACRBP (acrosin binding protein)
- ADGB (androglobin)
- ADGRG2 (adhesion G protein-coupled receptor G2)
- AGFG1 (ArfGAP with FG repeats 1)
- ARMC2 (armadillo repeat containing 2)
- C1HXORF59 (chromosome 1 open reading frame, human CXORF59)
- CCDC146 (coiled-coil domain containing 146)
- CCDC42 (coiled-coil domain containing 42)
- CDYL (chromodomain Y-like)
- CEP131 (centrosomal protein 131)
- CEP57 (centrosomal protein 57)
- CFAP20 (cilia and flagella associated protein 20)
- CFAP206 (cilia and flagella associated protein 206)
- CFAP43 (cilia and flagella associated protein 43)
- CFAP44 (cilia and flagella associated protein 44)
- CFAP54 (cilia and flagella associated protein 54)
- CFAP58 (cilia and flagella associated protein 58)
- CFAP61 (cilia and flagella associated protein 61)
- CFAP65 (cilia and flagella associated protein 65)
- CFAP97D1 (CFAP97 domain containing 1)
- CFTR (cystic fibrosis transmembrane conductance regulator)
- CHD5 (chromodomain helicase DNA binding protein 5)
- DNAH1 (dynein axonemal heavy chain 1)
- DNAH12 (dynein, axonemal, heavy chain 12)
- DNAH3 (dynein axonemal heavy chain 3)
- DNALI1 (dynein axonemal light intermediate chain 1)
- DRC7 (dynein regulatory complex subunit 7)
- DZIP1 (DAZ interacting zinc finger protein 1)
- FXR1 (FMR1 autosomal homolog 1)
- IFT81 (intraflagellar transport 81)
- IQCG (IQ motif containing G)
- LOC425470 (zona pellucida-binding protein 2-like)
- LRRC46 (leucine rich repeat containing 46)
- MEIG1 (meiosis/spermiogenesis associated 1)
- MEIOC (meiosis specific with coiled-coil domain)
- MNS1 (meiosis specific nuclear structural 1)
- P15340
- PDCL2 (phosducin like 2)
- PIWIL1 (piwi like RNA-mediated gene silencing 1)
- PLD6 (phospholipase D family member 6)
- PLN (phospholamban)
- PYGO1 (pygopus family PHD finger 1)
- RFX2 (regulatory factor X2)
- RNF8 (ring finger protein 8)
- RSPH1 (radial spoke head 1 homolog)
- SEC23IP (SEC23 interacting protein)
- SLC26A3 (solute carrier family 26 member 3)
- SLC9A8 (solute carrier family 9 member A8)
- SOX30 (SRY-box 30)
- SPACA1 (sperm acrosome associated 1)
- SPAG17 (sperm associated antigen 17)
- SPATA16 (spermatogenesis associated 16)
- SPEF2 (sperm flagellar 2)
- SYCP3 (synaptonemal complex protein 3)
- TDRD5 (tudor domain containing 5)
- TPGS1 (tubulin polyglutamylase complex subunit 1)
- TSSK3 (testis specific serine kinase 3)
- TSSK6 (testis specific serine kinase 6)
- TSSK6L (testis specific serine kinase 6 like)
- TTC12 (tetratricopeptide repeat domain 12)
- TTLL1 (tubulin tyrosine ligase like 1)
- TTLL5 (tubulin tyrosine ligase like 5)
- VPS13B (vacuolar protein sorting 13 homolog B)
- YTHDC2 (YTH domain containing 2)
- ZMYND12 (zinc finger MYND-type containing 12)
- ZPBP1 (zona pellucida binding protein 1)
- ZPBP2 (zona pellucida binding protein 2)
